Organism: Homo sapiens
Source: Enrichr library BioPlex 2017
Set type: proteins that physically interact with the named protein or belong to its complex
Resource: http://bioplex.hms.harvard.edu/

Genes (21):
- MLEC (malectin)
- LYG2 (lysozyme g2)
- DAD1 (defender against cell death 1)
- NEU2 (neuraminidase 2)
- TMEM258 (transmembrane protein 258)
- TACC1 (transforming acidic coiled-coil containing protein 1)
- SMPD2 (sphingomyelin phosphodiesterase 2)
- ORMDL2 (ORMDL sphingolipid biosynthesis regulator 2)
- TUSC3 (tumor suppressor candidate 3)
- LRRC15 (leucine rich repeat containing 15)
- EIF2AK3 (eukaryotic translation initiation factor 2 alpha kinase 3)
- LIN9 (lin-9 DREAM MuvB core complex component)
- DSG4 (desmoglein 4)
- FAM241A (family with sequence similarity 241 member A)
- LIN54 (lin-54 DREAM MuvB core complex component)
- ALG8 (ALG8 alpha-1,3-glucosyltransferase)
- RPN1 (ribophorin I)
- DDOST (dolichyl-diphosphooligosaccharide--protein glycosyltransferase non-catalytic subunit)
- HEPHL1 (hephaestin like 1)
- APOB (apolipoprotein B)
- VSIG8 (V-set and immunoglobulin domain containing 8)

Gene list: RPN2
